NEK8 (NIMA related kinase 8)
Homo sapiens, KEA3, prePPI library

Content: binding partners predicted by PrePPI

Interacting proteins (336):
ABL1, ABTB2, ACVR1, AIP, AKT1, AKT2, ANKK1, ANKRD54, ANKS3, ANKS6, APP, ASB10, ASB16, BLK, BRCA1, BRSK1, BRSK2, BUB1, CACYBP, CAMK1, CAMK1D, CAMK2A, CAMK2D, CAMK2G, CAMKK1,
CAMKK2, CAMKV, CCNA1, CCNA2, CCNB1, CCND1, CCND3, CDC37, CDC42BPG, CDK1, CDK10, CDK11A, CDK11B, CDK13, CDK18, CDK19, CDK2, CDK3, CDK5R1, CDK5R2, CDK6, CDK8, CDKAL1, CDKL1, CDKL2,
CDKL3, CDKL4, CHEK1, CILK1, CIT, CLK2, CLK4, CSNK1A1, CSNK1D, CSNK1E, CSNK1G2, CSNK2A1, CSNK2A2, DAPK1, DAPK2, DAPK3, DCLK1, DCLK2, DCLK3, DDR1, DDR2, DMPK, DYRK1B, EGFR, EPHA1,
EPHA10, EPHA8, ERBB2, ERN2, ESR1, FES, FGFR1, FGFR4, FKBP4, FN1, FYN, GAK, GIT1, GNB1, GRB2, GRK1, GRK2, GRK4, GRK5, GRK6, GRK7, GSK3A, GSK3B, GUCY2C, GUCY2F,
H2AC11, H2AC12, H2AC14, H2AC18, H2AC20, H2AC25, H2AC4, H2AC6, H2AX, HDAC1, HERC4, HIPK4, HSP90AA1, HSP90AB1, HSPA1L, HSPA6, HSPA8, HUNK, IGF1R, IKBKB, IKBKE, ILK, INSRR, INVS, IRAK1,
IRAK4, JAK3, KALRN, LATS1, LIMK2, LRRK1, LTK, MAK, MAP2K1, MAP2K2, MAP2K7, MAP3K10, MAP3K11, MAP3K12, MAP3K13, MAP3K14, MAP3K15, MAP3K19, MAP3K2, MAP3K21, MAP3K3, MAP3K4, MAP3K8, MAP4K1, MAP4K2,
MAP4K4, MAPK1, MAPK11, MAPK12, MAPK13, MAPK14, MAPK15, MAPK3, MAPK6, MAPK7, MAPKAPK2, MARK2, MARK3, MARK4, MAST1, MAST2, MAST3, MAST4, MASTL, MATK, MINK1, MKNK1, MKNK2, MOB4, MTR,
MYLK2, MYO3A, MYO3B, NCK1, NEK1, NEK10, NEK11, NEK2, NEK3, NEK4, NEK5, NEK6, NEK7, NEK8, NEK9, NFKBID, NID1, NIM1K, NOTCH1, NRBP1, NRBP2, NRK, NUAK1, NUAK2, NUDC,
NUDCD2, NUDCD3, OBSCN, OXSR1, PAK1, PAK2, PAK4, PAK6, PASK, PBK, PDPK1, PDPK2P, PEAK1, PHKG1, PHKG2, PIH1D1, PIK3R4, PIM1, PIM2, PKN1, PKN3, PLK1, PLK2, PLK3, PLK5,
PNCK, PPP1R27, PRAG1, PRKAA1, PRKAA2, PRKACA, PRKACB, PRKACG, PRKAG2, PRKAR1B, PRKAR2A, PRKAR2B, PRKCA, PRKCB, PRKCD, PRKCE, PRKCG, PRKCQ, PRKCZ, PRKD1, PRKD2, PRKD3, PRKG1, PRKG2, PRKX,
PRP4K, PSKH1, PSKH2, PTK6, RAF1, RCC1, RIPK3, ROCK1, ROCK2, ROS1, RPAP3, RPS6KA1, RPS6KA4, RPS6KA5, RPS6KA6, RPS6KB1, RPS6KB2, RPS6KL1, SBK2, SCYL1, SCYL2, SERGEF, SGK2, SIK1, SIK3,
SMAD3, SNRK, SPEG, SRC, SRMS, SRPK3, STAT1, STIP1, STK11, STK24, STK31, STK32A, STK32B, STK32C, STK33, STK36, STK38, STK38L, STK4, STRADA, SUGT1, SUMO2, SYK, TANC1, TAOK1,
TAOK2, TCF4, TEC, TESK1, TEX14, TGFBR1, TLK1, TLK2, TRIB1, TRIB2, TRIM69, TRIO, TSSK1B, TSSK2, TSSK3, TSSK4, TSSK6, TTBK1, TTC1, TTC4, TTK, TUBA1A, UBC, ULK1, ULK2,
ULK3, UNC45A, USH1G, UXT, VCP, VRK3, WEE2, WNK2, WNK4, YWHAE, YWHAG
